Organism: Homo sapiens
Source: Rat Genome Database disease ontology annotations
Evidence codes: IAGP association of genotype and phenotype

Genes annotated directly (1):
- COCH (cochlin): IAGP from OMIM

Disease: autosomal recessive nonsyndromic deafness 110
An autosomal recessive nonsyndromic deafness characterized by prelingual, bilateral hearing loss that has material basis in homozygous or compound heterozygous mutation in the COCH gene on chromosome 14q12.
Identifier: DOID:0111644
Synonyms: autosomal recessive deafness-110; DFNB110; HEARING LOSS, AUTOSOMAL RECESSIVE 110
Parent terms: is a autosomal recessive nonsyndromic deafness
